BL2220 (HPS3)
Homo sapiens, Harmonizome dataset NURSA Protein Complexes

Set type: protein complex
Association: protein-protein complex associations by identification of protein in complex recovered using IP-MS
Measurement: protein complex by immuno-precipitation followed by mass spectrometry

Genes (128):
- ACTB (actin beta)
- ACTC1 (actin alpha cardiac muscle 1)
- ACTG1 (actin gamma 1)
- ARHGEF2 (Rho/Rac guanine nucleotide exchange factor 2)
- BAG6 (BAG cochaperone 6)
- C4B (complement C4B (Chido/Rodgers blood group))
- CAP1 (cyclase associated actin cytoskeleton regulatory protein 1)
- CCT2 (chaperonin containing TCP1 subunit 2)
- CCT3 (chaperonin containing TCP1 subunit 3)
- CCT4 (chaperonin containing TCP1 subunit 4)
- CCT6A (chaperonin containing TCP1 subunit 6A)
- CCT7 (chaperonin containing TCP1 subunit 7)
- CKAP5 (cytoskeleton associated protein 5)
- CLASP1 (cytoplasmic linker associated protein 1)
- CLASP2 (cytoplasmic linker associated protein 2)
- CLTC (clathrin heavy chain)
- CNOT1 (CCR4-NOT transcription complex subunit 1)
- CNOT10 (CCR4-NOT transcription complex subunit 10)
- CNOT11 (CCR4-NOT transcription complex subunit 11)
- CNOT12 (CCR4-NOT transcription complex subunit 12)
- CNOT2 (CCR4-NOT transcription complex subunit 2)
- CNOT3 (CCR4-NOT transcription complex subunit 3)
- CNOT7 (CCR4-NOT transcription complex subunit 7)
- CNOT9 (CCR4-NOT transcription complex subunit 9)
- CSE1L (chromosome segregation 1 like)
- CTNND1 (catenin delta 1)
- DCD (dermcidin)
- DCPS (decapping enzyme, scavenger)
- DDIT4 (DNA damage inducible transcript 4)
- DDX3Y (DEAD-box helicase 3 Y-linked)
- DDX5 (DEAD-box helicase 5)
- DIAPH1 (diaphanous related formin 1)
- DIAPH3 (diaphanous related formin 3)
- DNAH9 (dynein axonemal heavy chain 9)
- DNM2 (dynamin 2)
- DSP (desmoplakin)
- DUSP9 (dual specificity phosphatase 9)
- EEF1A1 (eukaryotic translation elongation factor 1 alpha 1)
- EEF1A2 (eukaryotic translation elongation factor 1 alpha 2)
- EEF1G (eukaryotic translation elongation factor 1 gamma)
- EIF4A2 (eukaryotic translation initiation factor 4A2)
- EIF4A3 (eukaryotic translation initiation factor 4A3)
- EIF4G1 (eukaryotic translation initiation factor 4 gamma 1)
- EIF4G3 (eukaryotic translation initiation factor 4 gamma 3)
- EPRS1 (glutamyl-prolyl-tRNA synthetase 1)
- ETS2 (ETS proto-oncogene 2, transcription factor)
- FHL3 (four and a half LIM domains 3)
- FLACC1 (flagellum associated containing coiled-coil domains 1)
- GIGYF2 (GRB10 interacting GYF protein 2)
- GTSE1 (G2 and S-phase expressed 1)
- HEATR5A (HEAT repeat containing 5A)
- HNRNPU (heterogeneous nuclear ribonucleoprotein U)
- HPS3 (HPS3 biogenesis of lysosomal organelles complex 2 subunit 1)
- HPS5 (HPS5 biogenesis of lysosomal organelles complex 2 subunit 2)
- HPS6 (HPS6 biogenesis of lysosomal organelles complex 2 subunit 3)
- HSP90AA1 (heat shock protein 90 alpha family class A member 1)
- HSP90AB1 (heat shock protein 90 alpha family class B member 1)
- HSPA1B (heat shock protein family A (Hsp70) member 1B)
- HSPA1L (heat shock protein family A (Hsp70) member 1 like)
- HSPA2 (heat shock protein family A (Hsp70) member 2)
- HSPA5 (heat shock protein family A (Hsp70) member 5)
- HSPA6 (heat shock protein family A (Hsp70) member 6)
- HSPA8 (heat shock protein family A (Hsp70) member 8)
- HSPB1 (heat shock protein family B (small) member 1)
- IGFBP3 (insulin like growth factor binding protein 3)
- IQGAP1 (IQ motif containing GTPase activating protein 1)
- KIF11 (kinesin family member 11)
- KIF14 (kinesin family member 14)
- KIF23 (kinesin family member 23)
- KLHL40 (kelch like family member 40)
- LARS1 (leucyl-tRNA synthetase 1)
- LDLRAP1 (low density lipoprotein receptor adaptor protein 1)
- MAGED2 (MAGE family member D2)
- MAP2K2 (mitogen-activated protein kinase kinase 2)
- MAP7 (microtubule associated protein 7)
- MAPRE1 (microtubule associated protein RP/EB family member 1)
- MARS1 (methionyl-tRNA synthetase 1)
- MATR3 (matrin 3)
- MDM4 (MDM4 regulator of p53)
- MGA (MAX dimerization protein MGA)
- NEB (nebulin)
- NUMA1 (nuclear mitotic apparatus protein 1)
- NUP58 (nucleoporin 58)
- PATL1 (PAT1 homolog 1, processing body mRNA decay factor)
- PCBP1 (poly(rC) binding protein 1)
- PCBP2 (poly(rC) binding protein 2)
- PDXDC1 (pyridoxal dependent decarboxylase domain containing 1)
- PFKP (phosphofructokinase, platelet)
- PLIN3 (perilipin 3)
- PPFIBP1 (PPFIB scaffold protein 1)
- PUM1 (pumilio RNA binding family member 1)
- PUM2 (pumilio RNA binding family member 2)
- RACGAP1 (Rac GTPase activating protein 1)
- RAVER1 (ribonucleoprotein, PTB binding 1)
- RFC4 (replication factor C subunit 4)
- RIN1 (Ras and Rab interactor 1)
- RNGTT (RNA guanylyltransferase and 5'-phosphatase)
- RPLP0 (ribosomal protein lateral stalk subunit P0)
- RPS27A (ribosomal protein S27a)
- RRM2 (ribonucleotide reductase regulatory subunit M2)
- RRN3 (RNA polymerase I transcription factor RRN3)
- SCYL2 (SCY1 like pseudokinase 2)
- SEC16A (SEC16 homolog A, endoplasmic reticulum export factor)
- SHMT1 (serine hydroxymethyltransferase 1)
- SHMT2 (serine hydroxymethyltransferase 2)
- SPACA7 (sperm acrosome associated 7)
- SPAG5 (sperm associated antigen 5)
- STAT5A (signal transducer and activator of transcription 5A)
- TAF10 (TATA-box binding protein associated factor 10)
- TAF8 (TATA-box binding protein associated factor 8)
- TANC1 (tetratricopeptide repeat, ankyrin repeat and coiled-coil containing 1)
- TRIM21 (tripartite motif containing 21)
- TRIM39 (tripartite motif containing 39)
- TRIP11 (thyroid hormone receptor interactor 11)
- TRIP13 (thyroid hormone receptor interactor 13)
- TUBA1B (tubulin alpha 1b)
- TUBA3E (tubulin alpha 3e)
- TUBA4A (tubulin alpha 4a)
- TUBB (tubulin beta class I)
- TUBB2A (tubulin beta 2A class IIa)
- TUBB4B (tubulin beta 4B class IVb)
- TUBB6 (tubulin beta 6 class V)
- UBAP2L (ubiquitin associated protein 2 like)
- UBQLN4 (ubiquilin 4)
- USO1 (USO1 vesicle transport factor)
- VIM (vimentin)
- VPS52 (VPS52 subunit of GARP complex)
- XPO1 (exportin 1)
